Organism: Sus scrofa
Source: Gene Ontology annotations
Aspect: molecular function
Evidence codes: IEA electronic annotation

Genes annotated directly (1):
- UHRF1 (ubiquitin like with PHD and ring finger domains 1): enables, IEA

Further genes annotated to more specific terms (3):
- G2E3
- HLTF (helicase like transcription factor)
- PHF7 (PHD finger protein 7)

GO term: histone H3 ubiquitin ligase activity
Catalysis of the transfer of ubiquitin to a histone H3 substrate.
Identifier: GO:0141055
Parent terms: is a histone ubiquitin ligase activity
Child terms with annotated genes: histone H3K23 ubiquitin ligase activity (2); histone H3K18 ubiquitin ligase activity (1); histone H3K14 ubiquitin ligase activity (3)
